microRNA set: putrescine biosynthetic process from arginine, using agmatinase (GO:0033389)
Species: Homo sapiens
Database: miEAA, GO Annotations indirect mature

microRNAs (73):
hsa-let-7e-5p hsa-miR-1-3p hsa-miR-106a-5p hsa-miR-106b-5p hsa-miR-1224-3p hsa-miR-1245a hsa-miR-1262 hsa-miR-1306-5p hsa-miR-1323 hsa-miR-150-5p hsa-miR-16-2-3p hsa-miR-17-5p hsa-miR-186-3p hsa-miR-18a-3p hsa-miR-1913 hsa-miR-195-3p hsa-miR-20a-5p hsa-miR-20b-5p hsa-miR-212-5p hsa-miR-25-3p hsa-miR-26b-5p hsa-miR-302a-3p hsa-miR-302b-3p hsa-miR-302c-3p hsa-miR-302d-3p
hsa-miR-302e hsa-miR-32-5p hsa-miR-324-3p hsa-miR-363-3p hsa-miR-367-3p hsa-miR-372-3p hsa-miR-373-3p hsa-miR-4325 hsa-miR-4504 hsa-miR-4517 hsa-miR-4701-3p hsa-miR-4731-5p hsa-miR-4757-5p hsa-miR-508-5p hsa-miR-5089-5p hsa-miR-512-3p hsa-miR-519d-3p hsa-miR-520a-3p hsa-miR-520b-3p hsa-miR-520c-3p hsa-miR-520d-3p hsa-miR-520e-3p hsa-miR-520g-3p hsa-miR-520h hsa-miR-526b-3p
hsa-miR-548o-3p hsa-miR-548p hsa-miR-5589-5p hsa-miR-619-5p hsa-miR-6506-5p hsa-miR-6512-3p hsa-miR-6513-3p hsa-miR-661 hsa-miR-6720-5p hsa-miR-6736-5p hsa-miR-6742-3p hsa-miR-6744-3p hsa-miR-6776-5p hsa-miR-6778-3p hsa-miR-6813-3p hsa-miR-6849-3p hsa-miR-6878-3p hsa-miR-766-3p hsa-miR-7703 hsa-miR-8079 hsa-miR-92a-3p hsa-miR-92b-3p hsa-miR-93-5p
